Organism: Sus scrofa
Source: Gene Ontology annotations
Aspect: molecular function
Evidence codes: IEA electronic annotation

Genes annotated directly (1):
- TRMT44 (tRNA methyltransferase 44 homolog): enables, IEA

GO term: tRNA(Ser) (uridine(44)-2'-O-ribose)-methyltransferase activity
Catalysis of the reaction: Catalysis of the reaction: S-adenosyl-L-methionine + uridine44 in tRNASer = 2'-O-methyluridine44 in tRNASer + H+ + S-adenosyl-L-homocysteine.
Identifier: GO:0141101
Synonyms: tRNA(Ser) (uracil(44)-2'-O-)-methyltransferase activity; tRNA(Ser) (uridine(44)-2'-O-)-methyltransferase activity
Parent terms: is a tRNA (uridine) methyltransferase activity
